Organism: Mus musculus
Source: CellMarker 2.0
Tissue: Fat pad
Condition: normal

Marker genes (2):
- Ncoa6 (nuclear receptor coactivator 6): reported as ASC2; experiment (PMID 34298199)
- Pycard (PYD and CARD domain containing): experiment (PMID 34298199)

Cell type: Adipose stem cell, Fat pad
Papers: Single cell functional genomics reveals plasticity of subcutaneous white adipose tissue (WAT) during early postnatal development. Molecular metabolism 2021 (PMID 34298199)
